Disease: hydrocephalus
Species: Mus musculus
Database: Alliance of Genome Resources disease annotations
Description: A cerebral degeneration characterized by an abnormal accumulation of cerebrospinal fluid in the ventricles of the brain, leading to progressive enlargement of the head.
Identifier: DOID:10908
Synonyms: aqueductal stenoses; aqueductal stenosis; cerebral ventriculomegalies; Cerebral Ventriculomegaly; fetal cerebral ventriculomegalies; fetal cerebral ventriculomegaly
Parent terms: is a cerebral degeneration
Child terms with annotated genes: hydrolethalus syndrome (2); Cole-Carpenter syndrome (2); congenital hydrocephalus (5); Clark-Baraitser syndrome (1); ventriculomegaly - cystic kidney disease (1); X-linked VACTERL association (1); chondrodysplasia with platyspondyly, distinctive brachydactyly, hydrocephaly, and microphthalmia (1); obstructive hydrocephalus (1); normal pressure hydrocephalus (4); communicating hydrocephalus (6); Dandy-Walker syndrome (9)
Evidence codes: IEA electronic annotation; TAS traceable author statement

Associated genes (30):
- Ak8 (adenylate kinase 8): implicated, TAS (Ak8<Gt(OST16378)Lex>) PMID:21746835
- Hmgb1 (high mobility group box 1): marker via orthology, IEA based on Hmgb1 (Rno)
- Nme7 (NME/NM23 family member 7): implicated, TAS (Nme7<Gt(OST31116)Lex>) PMID:21746835
- Nme5 (NME/NM23 family member 5): implicated, TAS (Nme5<tm1Lex>) PMID:21746835
- Stk36 (serine/threonine kinase 36): implicated, TAS (Stk36<tm1Lex>) PMID:21746835
- Ntf3 (neurotrophin 3): marker via orthology, IEA based on NTF3 (Hsa)
- Trim71 (tripartite motif-containing 71): implicated, TAS (Trim71<em1Ktka>) PMID:35379995
- Ccdc39 (coiled-coil domain containing 39): implicated via orthology, IEA based on Ccdc39 (Rno) | implicated, TAS (Ccdc39<prh>) PMID:29317443
- Tmem67 (transmembrane protein 67): implicated via orthology, IEA based on Tmem67 (Rno)
- Mboat7 (membrane bound O-acyltransferase domain containing 7): implicated, TAS (Mboat7<tm1Lex>) PMID:21746835
- Kif27 (kinesin family member 27): implicated, TAS (Kif27<Gt(OST441915)Lex>) PMID:21746835
- Hspd1 (heat shock protein 1 (chaperonin)): marker via orthology, IEA based on Hspd1 (Rno)
- Ccdc85c (coiled-coil domain containing 85C): implicated, TAS (Ccdc85c<hhy>) PMID:15283996 | implicated via orthology, IEA based on Ccdc85c (Rno)
- Hydin (HYDIN, axonemal central pair apparatus protein): implicated, TAS (Hydin<hy3>) PMID:4784576
- Itgb1 (integrin beta 1 (fibronectin receptor beta)): implicated via orthology, IEA based on Itgb1 (Rno)
- Celsr2 (cadherin, EGF LAG seven-pass G-type receptor 2): implicated, TAS (Celsr2<tm1Lex>) PMID:21746835
- Pomk (protein-O-mannose kinase): implicated, TAS (Pomk<Gt(OST243203)Lex>) PMID:21746835
- Ak7 (adenylate kinase 7): implicated, TAS (Ak7<Gt(OST434404)Lex>) PMID:21746835
- L1cam (L1 cell adhesion molecule): marker via orthology, IEA based on L1CAM (Hsa)
- E2f5 (E2F transcription factor 5): implicated, TAS (E2f5<tm1Dli>) PMID:9553039
- Smarcc1 (SWI/SNF related BAF chromatin remodeling complex subunit C1): implicated via orthology, IEA based on SMARCC1 (Hsa)
- Add1 (adducin 1): implicated, TAS (Add1<tm1Llp>) PMID:18723693
- Aqp4 (aquaporin 4): marker via orthology, IEA based on Aqp4 (Rno)
- Aqp1 (aquaporin 1): marker via orthology, IEA based on Aqp1 (Rno)
- Bcan (brevican): marker via orthology, IEA based on BCAN (Hsa)
- Ppara (peroxisome proliferator activated receptor alpha): marker via orthology, IEA based on Ppara (Rno)
- Bok (BCL2-related ovarian killer): marker via orthology, IEA based on Bok (Rno)
- Dpcd (deleted in primary ciliary dyskinesia): implicated, TAS (Dpcd/Poll<Gt(OST280355)Lex>) PMID:21746835
- Ulk4 (unc-51-like kinase 4): implicated, TAS (Ulk4<tm1Lex>) PMID:21746835
- Sox3 (SRY (sex determining region Y)-box 3): implicated, TAS (Tg(Sox3)1Pqt) PMID:22291885

Further genes annotated to more specific terms (25):
- Ak9 (adenylate kinase 9)
- Ap1s2 (adaptor-related protein complex 1, sigma 2 subunit)
- Ccdc22 (coiled-coil domain containing 22)
- Ccdc88c (coiled-coil domain containing 88C)
- Cfap43 (cilia and flagella associated protein 43)
- Crb2 (crumbs family member 2)
- Cwh43 (cell wall biogenesis 43 C-terminal homolog)
- Dpysl5 (dihydropyrimidinase-like 5)
- Hdac6 (histone deacetylase 6)
- Hyls1 (HYLS1, centriolar and ciliogenesis associated)
- Kif7 (kinesin family member 7)
- Mpdz (multiple PDZ domain crumbs cell polarity complex component)
- Myo9a (myosin IXa)
- Nphp3 (nephronophthisis 3 (adolescent))
- p23-ST1
- P4hb (prolyl 4-hydroxylase, beta polypeptide)
- Sec24d (SEC24 homolog D, COPII coat complex component)
- Trip12 (thyroid hormone receptor interactor 12)
- Vps35l (VPS35 endosomal protein sorting factor like)
- Washc5 (WASH complex subunit 5)
- Wdr81 (WD repeat domain 81)
- Zfp423 (zinc finger protein 423)
- Zic1 (zinc finger protein of the cerebellum 1)
- Zic3 (zinc finger protein of the cerebellum 3)
- Zic4 (zinc finger protein of the cerebellum 4)
